Organism: Sus scrofa
Source: Gene Ontology annotations
Aspect: cellular component
Evidence codes: IEA electronic annotation

Genes annotated directly (3):
- BAX (BCL2 associated X, apoptosis regulator): part of, IEA
- BCL2L2 (BCL2 like 2): part of, IEA
- BCL2L11 (BCL2 like 11): part of, IEA

Further genes annotated to more specific terms (3):
BAK1 BAD KDSR

GO term: Bcl-2 family protein complex
A protein complex that consists of members of the Bcl-2 family of anti- and proapoptotic regulators. Bcl-2 proteins respond to cues from various forms of intracellular stress, such as DNA damage or cytokine deprivation, and interact with opposing family members to determine whether or not the caspase proteolytic cascade should be unleashed.
Identifier: GO:0097136
Parent terms: is a protein-containing complex
Child terms with annotated genes: BAD-BCL-2 complex (2); BIM-BCL-2 complex (1); BAX complex (1); BAK complex (2); BCL-2 complex (1)
